Organism: Danio rerio
Source: Gene Ontology annotations
Aspect: biological process
Evidence codes: IBA biological aspect of ancestor; IEA electronic annotation

Genes annotated directly (4):
- myd88 (MYD88 innate immune signal transduction adaptor): involved in, IEA
- tlr4al (toll-like receptor 4a, like): involved in, IBA
- tlr4ba (toll-like receptor 4b, duplicate a): involved in, IBA
- tlr4bb (toll-like receptor 4b, duplicate b): involved in, IBA

GO term: MyD88-dependent toll-like receptor signaling pathway
A toll-like receptor signaling pathway in which the MyD88 adaptor molecule mediates transduction of the signal. Toll-like receptors directly bind pattern motifs from a variety of microbial sources to initiate an innate immune response.
Identifier: GO:0002755
Synonyms: MyD88-dependent TLR signaling pathway; MyD88-dependent toll-like receptor signalling pathway
Parent terms: is a toll-like receptor signaling pathway
